GO term: neuron projection morphogenesis
Species: Rattus norvegicus
Database: Gene Ontology annotations
Description: The process in which the anatomical structures of a neuron projection are generated and organized. A neuron projection is any process extending from a neural cell, such as axons or dendrites.
Identifier: GO:0048812
Parent terms: is a plasma membrane bounded cell projection morphogenesis; part of neuron projection development
Child terms with annotated genes: axonogenesis (389); dendrite morphogenesis (89); dendritic spine morphogenesis (21); neuron projection guidance (245); neuron projection arborization (27); neuron projection extension (90)
Aspect: biological process
Further genes annotated only to more specific terms: 459
Evidence codes: IBA biological aspect of ancestor; IDA direct assay; IEA electronic annotation; IEP expression pattern; IMP mutant phenotype; ISO sequence orthology; ISS sequence or structural similarity; NAS non-traceable author statement

Genes annotated directly (36):
- Adora2a (adenosine A2a receptor): involved in, IMP PMID:12727227; IDA PMID:16617164
- Bcan (brevican): involved in, IEA
- Bmp7 (bone morphogenetic protein 7): acts upstream of or within, ISO | involved in, IEA
- Cdk5 (cyclin-dependent kinase 5): involved in, IMP PMID:12535933
- Clu (clusterin): involved in, IMP PMID:16038898
- Cntnap1 (contactin associated protein 1): involved in, ISS; IBA; ISO
- Cttn (cortactin): involved in, IMP PMID:21210813; IBA
- Dbnl (drebrin-like): involved in, ISS; IBA; IEA; ISO
- Dmd (dystrophin): involved in, IMP PMID:15706226
- Dnm2 (dynamin 2): involved in, IMP PMID:21210813
- Dynlt1 (dynein light chain Tctex-type 1): involved in, IMP PMID:15992542
- Egfr (epidermal growth factor receptor): involved in, IMP PMID:16648628
- Gas7 (growth arrest specific 7): acts upstream of or within, ISO | involved in, IBA
- Gja1 (gap junction protein, alpha 1): involved in, IMP PMID:16731531
- Gpm6a (glycoprotein m6a): involved in, ISS; IEA; ISO
- Ilk (integrin-linked kinase): involved in, IMP PMID:12629168
- Itga1 (integrin subunit alpha 1): involved in, IMP PMID:14564503
- Kdm1a (lysine demethylase 1A): involved in, IMP PMID:20164337
- Kdr (kinase insert domain receptor): involved in, IMP PMID:16329123
- Lifr (LIF receptor subunit alpha): involved in, IDA PMID:12871977
- Lrp4 (LDL receptor related protein 4): involved in, IEA
- Lrrk2 (leucine-rich repeat kinase 2): involved in, ISS; IEA; ISO
- Map2k1 (mitogen activated protein kinase kinase 1): involved in, IMP PMID:17202850
- Myo16 (myosin XVI): involved in, IBA; IEA; ISO
- Ngf (nerve growth factor): acts upstream of or within, ISO | involved in, IBA
- Nlgn1 (neuroligin 1): involved in, NAS PMID:29504935
- Nyap1 (neuronal tyrosine-phosphorylated phosphoinositide-3-kinase adaptor 1): involved in, IEA; IBA; ISO
- Pacsin1 (protein kinase C and casein kinase substrate in neurons 1): involved in, IMP PMID:22355135; IBA
- Pak1 (p21 (RAC1) activated kinase 1): involved in, IMP PMID:9451000
- Rhoa (ras homolog family member A): involved in, IEP PMID:17109064
- Sgk1 (serum/glucocorticoid regulated kinase 1): involved in, IDA PMID:16982696; IBA
- Shtn1 (shootin 1): involved in, IBA; ISO
- Srgap2 (SLIT-ROBO Rho GTPase activating protein 2): involved in, ISS; IEA; ISO
- Thbs4 (thrombospondin 4): involved in, IDA PMID:7490284
- Wnt7b (Wnt family member 7B): involved in, IDA PMID:18177422
- Zfp335 (zinc finger protein 335): acts upstream of or within, ISO | involved in, ISS; ISO

Genes annotated directly: involved in, ISS; ISO (5):
Als2 Dab2ip Dtnbp1 Klk8 Trio

Genes annotated directly: acts upstream of or within, ISO (20):
Atp7a Atxn2 Brsk1 Brsk2 Ccdc39 Gabrb3 Igsf3 Kirrel3 Mnx1 Nbl1 Nefl Negr1 Plxna4 Slc9a6 Slit1 Slit2 Slitrk6 Ubb Wee1 Zswim6

Genes annotated directly: involved in, ISO (10):
Atp9a, Cntnap2, Dicer1, Epb41l3, Map1s, Nek3, Prickle1, Rac1, Vps54, Wnt5a

Genes annotated directly: involved in, IEA; ISO (6):
Nyap2, Ankrd27, Baiap2, Plxnb1, Kif20b, Ugt8

Genes annotated directly: involved in, IBA (8):
- Ntf4 (neurotrophin 4)
- Ppp1r12a (protein phosphatase 1, regulatory subunit 12A)
- Ntf3 (neurotrophin 3)
- Dbn1 (drebrin 1)
- Ppp1r12b (protein phosphatase 1, regulatory subunit 12B)
- Bdnf (brain-derived neurotrophic factor)
- Ppp1r12c (protein phosphatase 1, regulatory subunit 12C)
- Nckap1 (NCK-associated protein 1)

Complexes and other annotated entities (2):
- NLGN1(+SSA+SSB) - NRXN1-beta(-SS4) complex: involved in, NAS PMID:29504935
- NLGN1(-SSA-SSB) - NRXN1-beta(-SS4) complex: involved in, NAS PMID:29504935
